Organism: Xenopus tropicalis
Source: Gene Ontology annotations
Aspect: cellular component
Evidence codes: IBA biological aspect of ancestor; IEA electronic annotation; ISS sequence or structural similarity

Genes annotated directly (4):
- gna11 (guanine nucleotide binding protein (G protein), alpha 11 (Gq class)): located in, ISS (part of retina)
- gnaq (guanine nucleotide binding protein (G protein), q polypeptide): located in, ISS (part of retina)
- pdc (phosducin): located in, IEA | is active in, IBA
- sag (S-antigen visual arrestin): located in, IEA | is active in, IBA

Genes annotated directly: located in, IEA (16):
XB5856770, guca1bl, LOC100497279, vcan, cib2, guca1al, lyar, impg1, guca1a, ocrl, magi2, arr3, guca1c, wdr19, guca1b, pcdh15

Genes annotated directly: is active in, IBA (22):
opnpt, cngb3, pcare, cngb1, LOC100497987, opn7b, LOC100489056, gnat2, opnpp, tmtopnb, opnpl [provisonal], opn1sw, opn3, opn1sw2, opn6a, tmtops, opn5, opn7a, tmtopn2, rho, opn8, opn1lw

Further genes annotated to more specific terms (10):
gucy2d, gucy2f, LOC100379842, LOC100493599, LOC100498474, pde6a, pde6b, pde6g, pde6h, spata7

GO term: photoreceptor outer segment
The outer segment of a vertebrate photoreceptor that contains a stack of membrane discs embedded with photoreceptor proteins.
Identifier: GO:0001750
Parent terms: is a cellular anatomical structure; part of photoreceptor cell cilium
Child terms with annotated genes: photoreceptor outer segment membrane (6); cone photoreceptor outer segment (4); rod photoreceptor outer segment (3)
